GO term: ubiquitin-protein transferase activity
Species: Candida parapsilosis CDC317
Database: Gene Ontology annotations
Description: Catalysis of the transfer of ubiquitin from one protein to another via the reaction X-Ub + Y = Y-Ub + X, where both X-Ub and Y-Ub are covalent linkages.
Identifier: GO:0004842
Parent terms: is a ubiquitin-like protein transferase activity
Child terms with annotated genes: ubiquitin protein ligase activity (15); ubiquitin conjugating enzyme activity (4)
Aspect: molecular function
Evidence codes: IEA electronic annotation

Genes annotated directly: enables, IEA (10):
- BRE1 (E3 ubiquitin-protein ligase)
- CPAR2_700600 (E3 ubiquitin-protein ligase)
- CPAR2_105230 (ubiquitin-protein ligase)
- NOT4 (CCR4-NOT core ubiquitin-protein ligase subunit)
- CPAR2_405580 (ubiquitin-ubiquitin ligase)
- CPAR2_403150 (uncharacterized protein)
- CPAR2_803260 (putative ubiquitin-protein ligase)
- CPAR2_402560 (ubiquitin-ubiquitin ligase)
- CPAR2_807170 (glucose-induced degradation complex subunit)
- CPAR2_807440 (RBR-type E3 ubiquitin transferase)

Further genes annotated to more specific terms (17):
CPAR2_701190, CPAR2_201690, UBC4, RAD18, CPAR2_806780, CPAR2_205220, RAD6, TRY3, CPAR2_603430, CPAR2_400830, CPAR2_213440, CPAR2_303960, CPAR2_101090, CPAR2_203020, HRT1, UBR1, CPAR2_807940
